Phenotype: decreased size of the gastrocoel roof plate
Species: Xenopus laevis
Database: Xenbase phenotype annotations
Description: An abnormal reduction in the size of the gastrocoel roof plate.
Identifier: XPO:0128681
Synonyms: abnormally small gastrocoel roof plate

Genes whose perturbation gives this phenotype (1):
- prickle3.L (prickle homolog 3 L homeolog): mRNA injection PMID:27062996
